# HP_DECREASED_CIRCULATING_IGG2_CONCENTRATION

Organism: Homo sapiens
Source: MSigDB 2026.2.Hs, Human Phenotype Ontology

Decreased circulating IgG2 concentration. A reduction in immunoglobulin levels of the IgG2 subclass in the blood circulation. [https://orcid.org/0000-0002-0736-9199]

Members (13):
- ADA (adenosine deaminase)
- CTPS1 (CTP synthase 1)
- KDM6A (lysine demethylase 6A)
- PIK3CD (phosphatidylinositol-4,5-bisphosphate 3-kinase catalytic subunit delta)
- IKZF2 (IKAROS family zinc finger 2)
- ATM (ATM serine/threonine kinase)
- CD3G (CD3 gamma subunit of T-cell receptor complex)
- KMT2D (lysine methyltransferase 2D)
- CD247 (CD247 molecule)
- IKBKG (inhibitor of nuclear factor kappa B kinase regulatory subunit gamma)
- SH3KBP1 (SH3 domain containing kinase binding protein 1)
- PIK3R1 (phosphoinositide-3-kinase regulatory subunit 1)
- EPG5 (ectopic P-granules 5 autophagy tethering factor)

Exact source: HP:0008348
